Organism: Schizosaccharomyces pombe
Source: PomBase single-locus phenotype annotations

Genes whose perturbation gives this phenotype (1):
- alp7 (kinetochore-associated protein Alp7): alp7delta (deletion, microscopy) PMID:16481403

Phenotype: cytoplasmic microtubules detached from nuclear envelope
A cell phenotype observed in the vegetative growth phase of the life cycle in which cytoplasmic microtubules become detached from the nuclear envelope (NE). Normally, some cytoplasmic microtubules are nucleated at the NE and remain attached.
Identifier: FYPO:0006397
Synonyms: cytoplasmic microtubules detached from nuclear envelope during vegetative growth; cytoplasmic microtubules dissociated from nuclear envelope
Parent terms: is a abnormal microtubule cytoskeleton morphology during vegetative growth; is a abnormal cytoplasmic microtubules
